Organism: Homo sapiens
Source: miEAA, miRTarBase mature

microRNAs (15):
hsa-miR-5587-3p, hsa-miR-127-5p, hsa-miR-766-5p, hsa-miR-4786-3p, hsa-miR-7106-5p, hsa-miR-130b-3p, hsa-miR-6809-5p, hsa-miR-548al, hsa-miR-4780, hsa-miR-197-3p, hsa-miR-3928-3p, hsa-miR-7843-3p, hsa-miR-1247-3p, hsa-miR-4445-3p, hsa-miR-4635

microRNA set: NKD2
